microRNA set: GO0072487 msl complex
Species: Homo sapiens
Database: miEAA, miRWalk GO mature

microRNAs (15):
- hsa-miR-18a-5p
- hsa-miR-10a-5p
- hsa-miR-10b-5p
- hsa-miR-484
- hsa-miR-30d-5p
- hsa-miR-92a-3p
- hsa-miR-148a-3p
- hsa-miR-421
- hsa-miR-30a-5p
- hsa-let-7f-5p
- hsa-miR-26a-5p
- hsa-miR-185-5p
- hsa-miR-196a-5p
- hsa-miR-16-5p
- hsa-miR-186-5p
